# SMAD3 21741376 ChIP-Seq ESCs Human

Organism: Homo sapiens
Source: Enrichr library ChEA 2022
Set type: target genes near binding peaks of a transcription factor in ChIP experiments
Resource: https://maayanlab.cloud/chea3/

Genes (1552):
ADAM29 CDYL GOLGA7 ZNF575 TMEM212 JAK1 SIT1 RNF103 SPTAN1 ETS1 EEIG1 CREB3L1 FXR1 UACA KCNN2 PIK3R1 DCTN4 ACCSL UPF2 RAB7A MAP3K11 ATR PPARGC1A CLGN LGR6
GLIS2 ERICH1 PLXNA1 ZNF562 PTH2 RTN1 EZR PUM2 HHLA2 TRIM56 SGSM2 CMPK2 DMRT1 SPIRE1 CWC27 ATP8B2 IRS2 FAM76B HFM1 FSCN1 SESTD1 SLC38A3 SESN1 CCT8L2 LRP6
SMOC2 PPP1R3A CUX1 USP46 INHBA RSPH1 TMEM192 LRFN4 ZNF616 UST ENPP6 YTHDF3 GP9 IFT88 BASP1 KRT86 ADAMTS7 MUCL1 MSR1 ZNF32 L3MBTL4 POFUT1 ERI3 ITIH5 WDFY3
SMAD2 RNF34 TIAM1 ZNF516 ANGPT4 SERPINE2 TROAP SERPINB6 TMCC1 MARK3 NAAA PAQR3 SLC17A5 SUN1 SMARCA2 PCSK5 DPYSL2 PGS1 RGPD4 LIMS3 RARB SHC1 VPS33A AASS CNTFR
LRIG1 PLXDC1 SLC35B2 TMEM202 ARHGEF7 CARD10 VANGL2 ZC3HAV1L JPH1 SIN3A CTCFL GADL1 ADORA2B CDC42EP3 EXOSC3 RIN3 RAB3C KLHL29 CASZ1 GUCA2A GRIN2B OR6C68 GPR171 TXNL1 PRG2
DMC1 TIMM13 LARP1 NUDT3 RMND5B PURA MRM1 ZNF613 DMAP1 TMEM72 TMEM160 DEXI HPCAL4 TMEM132B POT1 CIDEA GREM1 TOMM6 RND3 GAD2 BAZ1A RETNLB RAB22A IRF2BP1 AFG2A
ATL3 KCNJ16 KBTBD12 HTRA4 NACAD URM1 SNX9 CLSTN2 AP3M2 TANK PTPN21 MANF UNC5B SLC12A9 AAMP CCNL1 PNOC ANXA1 OR10K2 HMGN3 FKBP10 PLCG1 ZFAND3 PMVK KLF10
ZAR1 FANCL SPRY2 MAPK1 SNTB1 FOXM1 ADRA2A CDC42BPA IER3IP1 PLEKHO2 USE1 MYO9B NDN SEC61A2 ZNF280D FHIT PTPRG CHI3L1 AFF4 CCDC70 GTF3C5 LIPI BEND6 MYOM2 TACC2
SKI ADRA1D BCKDHB AMIGO2 SOD2 CYBRD1 RAD51AP2 CNKSR2 ARMC2 FGF1 TOP3B SLC16A9 ZNF638 BMI1 MAP1LC3C KCNA5 FAM193A MYB DIAPH3 DSEL NPY COG6 GLI2 CYB5R1 CAMTA1
UBE2U MLYCD B3GNT5 SHISA6 ASCC3 NFIA RSF1 BCL11A MNX1 KMO SPHKAP ERRFI1 LILRA4 BDH1 SNX3 CPD ACSS3 LYPD6 FGD5 CARHSP1 GRIP2 FEV TRPC3 RFK HMGA2
MYO3A NEUROG3 TBX3 TNFRSF13B P2RY11 TADA2A COG7 SLC39A5 MEGF9 KCNJ6 YPEL5 PRSS55 FBXL4 BTF3 PRDM9 EFNB1 NRIP2 OCRL GOLGA6D PLAGL1 WSCD2 CCDC158 NCOA1 SPATA7 FOXC1
AWAT2 ATXN7L1 LTV1 IGF1 HNRNPD CTBP2 SCNN1G ZNF212 CDH18 RAB35 STAB2 STH CKM ANTXR1 RASSF10 STC1 TRIM29 ASNS IL23R LPIN1 CDC5L TRIM8 PRSS53 WDSUB1 DYRK2
TNS3 GRK7 G2E3 TEAD4 GPR6 SMYD2 KCNMB2 CUX2 ANO7 FRMPD1 CPAMD8 RAB14 TLK1 NUMBL LCORL LHPP RFX4 CLIP4 HPGD ARL17B KRTAP9-3 DENND3 AGTPBP1 UFM1 RALBP1
MBNL3 TFPI CD1E PLXNC1 WNT2B VPREB1 PAQR7 ACO1 LHX2 DCAF12L1 ABHD5 TMTC2 LHX4 BMP7 PSG11 MUL1 XPNPEP1 FAM20C INTS12 TBX22 SFRP2 KEAP1 KCNJ2 DLX1 RPRM
NLRP7 WT1 DAD1 RBM46 ADAMTS16 ZNF521 DOCK3 PGBD5 HELT AGAP4 RAP2C VAC14 NXF3 RPH3AL GPR55 EVI5L HERC4 GALC SLC7A8 LRRN1 PDZRN3 RASL10B MAPK8IP1 TREM1 DAOA
CASP7 SAMHD1 ZDHHC14 CLDN9 KDM4C PJA1 PLEKHH1 CHST11 MLF1 TSEN15 NAA25 LYZL2 DIO2 NAV1 KCMF1 MRPS33 ALOX15 STX18 PPIA IRS1 CHRM3 CNTNAP4 GRPR RIMBP3 PRKCB
CLDN12 HUS1B CXXC5 LRRTM1 SLC7A5 LUZP1 SRGAP1 NPFFR2 PRKAB1 TPRG1 DLG1 STT3B GMPR MEMO1 FCER1A WSCD1 AGPAT3 PTTG1IP ETV6 OCA2 LSM5 PTPN9 HS3ST6 YIF1B KIF25
AFTPH ENOX2 PMP22 MAP3K4 FAM124B BCOR SLC2A14 TRIM71 OPTC RELA ANGPT1 PPIAL4G GPC5 ABCA5 ITPKB COX7A2L RASL11A GNAL KCNN3 CTNNBL1 NFRKB ARGFX SLC22A16 MAPRE3 NEK2
ARHGAP28 MRPS28 EIF4E SLC35F4 STYXL1 HLX FGFBP3 TCF7L2 ZHX2 ZNF385A PIGT WDR47 PPP1R12C LHFPL5 TMEM117 KIAA1614 PELO PFKFB3 OLIG3 KDM5B OR4N5 FAM20A FILIP1 TBC1D5 TECRL
FIGNL2 STK32C IL26 EPHB4 AOAH PPP1R16A TLE4 OPALIN DLGAP2 SPTA1 BCLAF1 SGPP1 RPS29 OR4E2 CAPZA1 GPR12 LRP5 MAST2 FAM171A1 MGST2 KCNN1 SNX12 BRD7 AMPD3 PRDM14
ICOSLG NQO1 GATA5 TXNRD3 SRL CDH4 GOLGA6L10 PCGF6 PDGFD INPP5B TRH PIF1 PRDX6 MYBL1 CCDC77 MCFD2 HSPB7 VPS13B DCTD PDGFA SEC23IP OTOL1 GAB4 BAMBI CHN2
UBN1 ARG1 CCKBR RIMS2 PIP5KL1 BCAS3 COL6A6 OR5AK2 CADM1 GRID2 SHANK2 BUD13 SMAP1 TRIM42 SYT5 ZNF688 EPB41L5 FOXQ1 SPRY4 KIF5B ZFP36L2 DPY19L1 ADAM30 DYM SHD
TMEM217 SEC14L5 IGSF11 SLC67A1 NFATC2 ABCG1 EEF1A1 ARID1B SPATA2 NAT10 SRF TLX3 CLVS1 SEMA6A COBL GFM1 CTTNBP2NL PCDH7 PRMT8 MYT1L CTTN ISX MBL2 KDELR2 GJA3
DNAH10 GBP5 AFAP1L2 GOT2 TUBG2 ENPP7 KREMEN2 NEK11 HDAC5 ENTHD1 TNRC6B SPATA21 NTNG2 VRK1 ZFP36L1 AOX1 ARG2 FZD8 USP24 ZNF808 FRAT2 VPS26B CITED2 OLFM1 LYNX1
FEM1C WSB1 HMGB4 STK24 TLE1 CRISPLD2 RFC1 FGF4 YIPF7 JARID2 SEMA3D MYEOV PTPRU TMED10 ENGASE TMEM127 SIRPG FAM107A PCP4 KLHL1 ATG10 BTG1 GJA10 TWIST2 TCEAL8
ARMC8 MYO7A FAT1 HES5 B4GALNT4 MMD2 CSNK2A1 GALR1 PDXDC1 PWWP2A MGLL ZNF578 KRT36 AXIN1 LMCD1 GSDMC FHAD1 NFKB1 CHST15 RAI1 GPR31 ANO1 SLC15A1 NFIC C2CD4B
TOB1 TAT PLLP SLC35B3 MRGPRF NUAK1 SENP8 CACNA1S AQP11 EFNA5 SLC25A19 TRPC6 RAI14 HMX3 PNPLA8 FKBP1A SIDT1 PLS3 TMEM132D LGALS7 PELI1 PTPRJ CAPRIN2 PPP1CB ZP4
NFATC3 ENOX1 HS3ST4 NTM APOL3 EIF1B AQP12B AP2A1 HK3 TBL1X CKAP5 HMGA1 INTU PIP FGF8 LPAR5 PSG3 ZG16 ADPGK SASH3 KCNT1 ICOS NBEA ACTB USP26
MAPK9 GDNF HMGB2 FNBP1L ZMAT3 TMEM116 MED27 SERBP1 ADRA2C HIP1 B4GALT5 S100A7 PELP1 POLA2 DEFB132 LOXL4 PLAC8L1 CCBE1 CYTH4 KCTD12 RASD2 NACC2 ATRIP GPR83 GAL
KDM1A TSPAN18 FAT3 POMC MAP6D1 FOXD4L3 AMFR MAP3K1 CDRT4 MPND CD2 PTPN13 GADD45B BCL10 CDHR3 FHDC1 NEIL2 TNRC18 NAV2 DAZAP2 RSRC1 GLT1D1 IFT172 MRPS6 OTOP3
MINK1 ACBD6 SIK3 CLNK MDN1 MMP25 CYP26A1 TEX264 GRHL3 SRRM4 NR5A2 AQR FCHSD1 ARL4C TP63 UCN PLEKHA5 PDZD2 HNRNPH1 FGF3 TLR4 ROPN1L EOMES ID4 ATP6V1B1
RBM26 LGALS9 CHST3 NCOA7 TBX20 PPM1E ST6GALNAC3 NME5 ZCCHC7 KHDRBS3 TACC1 SYNE2 CCND2 DAP CAPZB OAZ2 KCNIP1 WBP2 STK17A TIAM2 SLC14A1 MYO1D PPP2R3A MDFI PGPEP1L
MEIS2 HSDL1 CSNK1G3 RPS6KC1 ALDH1A2 PLXNA2 RYR3 ZBTB7C GUCY2C POU3F1 SCMH1 NDFIP1 NXN RIMBP2 GNA12 ADH1B PRDM15 SPINT3 PANK4 CDC6 RSBN1 PCDH17 AIFM2 CNIH3 F12
RBM19 GABRG2 MAP3K9 SCARA5 VEGFA MAST4 MYO10 CA9 MIIP MAF NRP2 CD83 OMG TSN ADRM1 ISL2 MSRB2 AHNAK TRIM6-TRIM34 HOMEZ ROBO3 DUSP7 TLX1 SERINC5 PSMB2
NKX1-2 CNTN1 INTS8 FBXO28 RNF220 MC3R EXO1 RREB1 USP22 TCL1A ATXN2L PCDH15 AJAP1 TSEN2 MESP1 PITRM1 ROBO2 SMAD6 NCCRP1 ANKDD1A LRRFIP1 TANC1 PEBP4 FGF18 FXR2
STXBP5L SLC25A12 TMEM185B TPCN2 AP1S3 COL16A1 ISYNA1 TES EGLN3 PTGER2 XRRA1 AUTS2 PPP2R2B SLC32A1 TTC16 BNC2 PCDH11X EXTL1 ATP6V0A1 GNB2 OPCML UBASH3B FAM53A MED12L FBXO42
MEIS1 POTEH PARP11 NCS1 HERC1 SV2B RMI1 APCDD1 DUSP5 KANK1 MYH6 NDUFB1 PNPT1 DHRS7 MAN2B2 TTLL7 SOCS1 DEPDC1 NDUFS7 FIS1 BEST4 CRYAA TNIK RAVER2 FOSL2
ANKH CA10 FMN1 COG3 GNL2 MEF2C MYO1H CHD1 LRTM1 LGALS12 PLEKHA1 FABP6 C8B TACSTD2 CEP70 RIMBP3B CHRNA9 NEURL1B HSBP1 RPL7L1 CDK5RAP2 SPATA12 PODXL DYRK1A TEAD1
CHD9 CLINT1 CNP VAMP3 GRHL2 ZNF8 IGSF10 PDIA6 SOX1 DOCK10 DPYSL3 ITGB6 CBLN1 SACM1L MRPS9 GAP43 IL17A IPO5 SP3 FBXO47 CLDN22 OR6V1 HECW1 DOCK4 PRDM12
SH3PXD2A MUSK TRPC7 CRIPTO TCF20 ZBED11 SPRY1 INSM2 SLC39A11 SPESP1 FAM120B GPC3 ATP8B3 NXPH2 GORASP1 FAR1 DPYSL4 ABCG8 SLC12A5 SERPINE3 RASSF2 HHAT SLC41A2 KIF11 ARL5C
NAA11 ERMP1 ETV1 PTPN1 SLITRK1 PHLDB1 FGF13 TANC2 LDB1 GPR162 TMEM126B TFAP2C PDE1A UGT2B4 ZDHHC6 EXOC6B SLC19A1 CHCHD4 GLOD4 S100G RAB38 MYO16 NT5C2 MPST AP2A2
ITGB1 CD55 ZIC3 LILRB4 AKR1B1 BAK1 BCL2L14 NTSR2 BTRC COX11 CTNNB1 XRCC2 EPS8L1 GDPD2 SCARB1 TM9SF2 L1TD1 SLC16A12 COL23A1 SPATC1 CACNA1A IRF2 UBE2D2 ZNF423 PSMD1
NRCAM RPS14 BANF2 CASP14 DISP1 ZNF717 FCGR2B CARTPT UBE2T FMR1NB EBF2 PDE4C PAQR6 CYSLTR2 SERPINA10 NTRK3 REEP1 SH3RF3 UBR2 MC4R LPAR1 SCLT1 CCR6 NLGN1 BLM
SIX3 CRCP DGKZ KIF27 ZNF77 TCF7L1 TIMM10 FZD7 ROM1 TMEM54 KLHL8 FGFR2 MAP7 BIN3 DSCAM SMC2 MDGA1 ZNF438 MBTPS1 SSTR4 PCDH1 PRKD1 ADM PCDHAC2 ROCK1
SRPK2 FABP2 NUP210 CD9 SIAH1 ASS1 BRAP DPF3 RGS8 PBXIP1 TMEM205 HEXB WNT5A LCE1A NTN1 PREX2 ZNF414 NF1 CYP26B1 DIS3L KIAA1958 GPR183 ESRRB INSIG2 SNX31
APBA1 PRDM11 TRIB1 CLPB APOBEC3C BLVRB SWAP70 SOX4 BIN1 NR4A1 CERK HKDC1 CPB1 KRT18 MYCN MPP4 BID PON1 ARL4A STAT5A MID1IP1 SH3TC1 NPEPPS CDH5 DACH1
CACNG4 NEU2 TBCB LYSMD3 AKAP9 PRPS1 NUMB B3GNT7 ATP2B4 CAMK2A DGCR6L RAB27A PREX1 MAGEF1 ARHGAP15 RNLS SYT4 FEZ2 SAMD11 ELMO3 ZAN SOX9 UBE2E1 STK4 SALL3
CNTNAP3 TTYH2 PIK3C2A CYLC2 ISM1 ATOH7 NFE2L3 EIF2AK1 TLE3 SRRM3 GP5 LZTS1 PKDCC HLA-C TP53BP2 SLC4A7 COL3A1 DOCK1 FBP2 IFNG ACOT7 PABPC1 TMEM106B SDK2 NFASC
CLDN14 CCL2 TMEM200B INSC COL22A1 OVOL2 ZNF236 MFNG KIAA0319L MYO3B KIF23 TCERG1L FOXD3 MRPL37 NEUROD6 CALM3 SP2 DLGAP1 DNAJB8 OTUD7A SLC7A1 MN1 ASAP3 PDZRN4 NLRP5
VPS33B MCOLN2 RPRML SLC1A1 SLCO2B1 TNFSF4 RASAL1 C1QTNF9B RFPL2 PDIA5 SLFN12L SCG2 RPL11 ZNF195 LEKR1 MYLIP KIF16B DAND5 CCIN HSF2 XIRP2 ESCO1 NEDD4L NOS1 SEPHS1
PHF2 USP44 DNTT TMCO5A NOS2 ASPRV1 GPR21 GOLPH3 TRAPPC10 IRF8 ATRNL1 NCAM1 GPATCH2 MAN2B1 UGGT1 ZDHHC21 ASB16 MGMT SH3GL2 LDLR SIRPA IGSF21 PBX3 HEATR6 ZC3H15
ZNF217 KCTD3 MLN THNSL1 FARS2 ZNF683 CHGA ALDH2 RPS8 RPS6KA5 IL17RD GCNT2 TRIM66 TMEM41B RIPK4 CDH6 PDP1 OXGR1 GRM4 ARHGAP11B LRRC69 VPS29 CHD7 DENND1A TGFB2
STAT5B CCL17 ITSN1 CACNA2D1 ITGA11 SLC2A8 CRIM1 RTN3 LMX1B POMGNT1 KCNK9 FFAR3 GPN2 CLEC10A PLEKHG7 GALNT2 LONP2 CDH13 MAPKAP1 AARS2 PIK3R2 BCL2L15 SPATA19 MTHFD1L AGAP1
DCP2 TBCE CEACAM8 CAB39 UMPS KCNMA1 UBR3 DPY19L4 FZD9 KCTD8 CLCF1 EIF4EBP3 ABCC12 KCNH1 BTBD3 MARCKS GATA6 KBTBD8 RBMS3 SEC22B SERPINA6 CCNYL1 THNSL2 GNAI2 VWF
ROBO1 CER1 KRT2 MMRN2 RAB33B LGMN RUFY4 STXBP6 HPN MTHFS EPC2 MOCS1 RRAGC SLC2A10 MSI2 NDRG3 DCTN6 ELMO1 CTR9 IFT54 TACR3 QTMAN PXDN IRX3 SHISA9
FOXF1 ASGR1 PRPF18 UBIAD1 CDCA7L ZFYVE28 KIAA1755 FRAS1 XYLT1 RHOB SLC22A10 MAP2 GNAT3 SNX19 PFKL ID2 MTMR1 SBF2 CD300A KLHDC7A NFIX EGFR PRIMA1 PFKP TMEM161B
MXRA7 ADH6 VAT1L TAB2 VOPP1 LHX1 RNASE12 RPSA2 OLFM4 ZNF251 RBPMS SUDS3 OMA1 PRR15 CREB1 MLF2 UTP18 DPP10 SCOC GPC4 CSF3R DGKI TMEM132E MED9 DOK5
GATA4 PTPRT HLF ZNRF4 MARVELD3 ZNF608 TFDP3 GPR26 SALL1 PHKB ANKRD44 ETV5 KRT71 NOX5 CORO7 RAB8B XPR1 LHFPL1 TIMP4 MKLN1 TLK2 KLHL14 NKAIN1 ZBTB17 RASEF
LAMP3 IDH3G APP TERF1 FBXW2 SPATS1 PPP1R15B NR2E3 EML5 CALM2 KNTC1 VCAN YBX2 S100Z SLC46A3 DNAJC21 JMJD1C EXT1 PDZK1 SH2D1A POU2AF1 SFMBT2 SMARCA1 RORA NIPBL
ALG10 ARHGAP26 CNTNAP5 NRXN1 KRT78 PAIP2B PITX2 CDK14 APOD VRK2 TMEM40 TSC2 MICAL2 SSBP2 CFTR TRPS1 VPS28 SLC5A4 ATOX1 ARSD SNX8 CPO SOX11 RUFY1 POFUT2
CD1D LPP RNF144A IL6 ICAM2 TCF7 WARS2 OLIG1 PIP4K2A SNX18 TMEM132C PCLO OR10AD1 NRF1 NEDD9 AGFG2 SDK1 SNTB2 GANAB MT3 SLC22A25 TTLL11 SPP2 LPIN3 MCTP2
MDFIC CBLN2 PURG CNR1 ZNF621 IRS4 FOXA2 UNC5D UBR4 VPS13C SBNO1 MKI67 ARFGEF1 GOLGA1 LBR DDR1 ZMAT4 APBA2 ZNF609 NRBF2 NPL EEPD1 GUCA2B CPZ BEND3
AFG3L2 FBXO2

Study: PMID:21741376
